Disease: Presynaptic Congenital Myasthenic Syndrome 7B, Autosomal Recessive
Species: Rattus norvegicus
Database: Rat Genome Database disease ontology annotations
Description: This disease is characterized by severe generalized muscle weakness apparent from birth. Affected infants have generalized hypotonia with poor cry and feeding, head lag, and facial muscle weakness with ptosis.
Identifier: DOID:9001976
Synonyms: CMS7B
Parent terms: is a congenital myasthenic syndrome
Evidence codes: ISO sequence orthology

Genes annotated directly (1):
- Syt2 (synaptotagmin 2): ISO from OMIM; ISO from ClinVar PMID:25741868
